# micrornas

Organism: Homo sapiens
Source: Harmonizome dataset GeneRIF Biological Term Annotations
Set type: biological term
Association: gene-biological term associations from literature-supported statements describing functions of genes
Measurement: association by literature curation

Genes (180):
MIR141, ABCB1, TAF15, BIRC5, MIR205, AKT1, EZH2, CCN2, MIR26A1, IFNL3, MIR126, CXCL12, MIR128-1, DIO3, BAX, ABCC1, MIR451A, CCND1, MYBL2, TNF, MIR503, MIR203A, MIR19A, MIR93, MIR137,
ACAN, PRKCE, MYD88, TWIST1, MIRLET7G, IL23R, BCL2, TLR4, IRAK1, MIR124-3, BDNF, DICER1, MIR494, MIR130A, MEF2A, MIR125A, MIR429, MIR222, MUC1, CYP3A4, PUM1, NUCLEOLIN, IGF1R, PDPN, MIR186,
MEIS2, TAC1, NFE2L2, ATM, MIRLET7F1, MIR30B, MIR140, MEF2C, RNU6-1, MIR20B, MIR16-1, IFNG, TGFB1, POU4F2, CDKN1B, AGO2, AURKB, AKT2, KLK11, DLK1, MIR1-1, MIR675, CFTR, BMI1, AGO1,
HMGA2, MIR504, H19, MIR155, MIR1-2, KAT2B, MIR145, APP, LIN28A, ZMAT3, PUM2, MIR200A, CDK6, TP53, ZEB1, RECK, ESR1, IL13, ABCA1, MIR208A, MIRLET7A1, MIR185, ELAVL1, MIR208B, GSX2,
DUSP22, MIR125B1, VHL, IGFBP5, ZEB2, LRP1B, NEK2, CFL1, MIR124-2, MEG3, CCR5, FOXP3, FOXG1, DNMT3B, MIR103A1, SNCG, DROSHA, BCL2L1, TRIM71, KLK13, BMAL1, PAX6, MIRLET7B, KLK3, MMP9,
MIR194-1, MIR200C, MIR124-1, MIR499A, VTRNA2-1, MIR17HG, MIR221, MIR375, MIR30A, MAP2K4, MIR31, FAS, MIR206, MIR9-1, MIRLET7E, ABCG2, MYCN, MIR365B, ZAP70, PTEN, MIR326, DGCR8, THRB, SRF, MIR15A,
MIR29A, MECP2, MIR223, HNF4A, MIR192, HLA-G, MYC, EGFR, MIR146A, MIR5009, MIR210, MIR27A, CXCR4, AGO3, NR2E1, THBS1, MIR552, MIR34A, MIR5000, MMP13, E2F3, MIR21, CHUK, TIMP3, ERBB2,
TP63, ELAC2, MIR107, CDKN1A, MIR191
